Organism: Xenopus tropicalis
Source: Alliance of Genome Resources disease annotations
Evidence codes: IEA electronic annotation

Associated genes (1):
- wt1 (WT1 transcription factor): implicated via orthology, IEA based on WT1 (Hsa)

Disease: nephrotic syndrome type 4
A familial nephrotic syndrome that has material basis in heterozygous mutation in the WT1 gene on chromosome 11p13.
Identifier: DOID:0080383
Synonyms: NPHS4
Parent terms: is a autosomal dominant disease; is a familial nephrotic syndrome
